# CYYR1

Organism: Homo sapiens
Source: miEAA, miRTarBase mature

microRNAs (14):
- hsa-miR-3156-5p
- hsa-miR-4666a-3p
- hsa-miR-629-3p
- hsa-miR-4286
- hsa-miR-335-5p
- hsa-miR-4713-5p
- hsa-miR-130b-5p
- hsa-miR-4652-3p
- hsa-miR-5692a
- hsa-miR-367-5p
- hsa-miR-6867-3p
- hsa-miR-4743-3p
- hsa-miR-1267
- hsa-miR-7849-3p
